Snmacs, Brain
Mus musculus, singleCellBase

Papers: Profiling peripheral nerve macrophages reveals two macrophage subsets with distinct localization, transcriptome and response to injury
Tissue: Brain

Markers, PMID 32284604 (2):
- Mgl2 (macrophage galactose N-acetyl-galactosamine specific lectin 2)
- Mrc1 (mannose receptor, C type 1)
